Gene list: PMC2802426__F2
Species: Homo sapiens
Database: Harmonizome dataset PFOCR Pathway Figure Associations 2024
Description: Schematic model of molecular mechanisms underlying regulation of gene transcription and protein translation during mGluR-LTD in postsynaptic neurons of hippocampal CA3-CA1 synapses (Pathway Figure Optical Character Recognition, )
Study: PMC2802426
Link: https://pfocr.wikipathways.org/figures/PMC2802426__F2.html
Set type: pathway
Association: protein-pathway associations extracted from figures in published literature
Measurement: association by literature curation

Genes (13):
CDK4, MAP1B, CCND1, EGF, GRB2, SRC, EEF2, ARC, EEF2K, E2F1, PSD, MTOR, ELK1
